cone cell pedicle
Sus scrofa, Gene Ontology annotations

A specialized axon terminus which is produced by retinal cone cells. Pedicles are large, conical, flat end-feet (8-10 micrometers diameter) of the retinal cone axon that lie more or less side by side on the same plane at the outer edge of the outer plexiform layer (OPL).

Identifier: GO:0044316
Synonyms: cone pedicle
Parent terms: is a axon terminus
Aspect: cellular component
Evidence codes: IEA electronic annotation

Genes annotated directly (1):
- SLC32A1 (solute carrier family 32 member 1): located in, IEA
